immunodeficiency 96
Drosophila melanogaster, Alliance of Genome Resources disease annotations

A primary immunodeficiency disease that is characterized by onset of recurrent, usually viral, respiratory infections in infancy or early childhood and that has material basis in homozygous or compound heterozygous mutation in the LIG1 gene on chromosome 19q13.

Identifier: DOID:0061066
Synonyms: IMD96
Parent terms: is a autosomal recessive disease; is a primary immunodeficiency disease
Evidence codes: IEA electronic annotation

Associated genes (1):
- DNAlig1 (DNA ligase 1): implicated via orthology, IEA based on LIG1 (Hsa)
